Organism: Saccharomyces cerevisiae S288C
Source: Alliance of Genome Resources disease annotations
Evidence codes: IEA electronic annotation

Associated genes (1):
- SEC1 (Sec1p): implicated via orthology, IEA based on STXBP2 (Hsa)

Disease: familial hemophagocytic lymphohistiocytosis 5
A hemophagocytic lymphohistiocytosis that has material basis in a mutation of the STXBP2 gene on chromosome 19p13.2.
Identifier: DOID:0110925
Synonyms: familial hemophagocytic lymphohistiocytosis 5 with or without microvillus inclusion disease; FHL5; HLH5; HPLH5; STXBP2-RELATED CONDITION
Parent terms: is a monogenic disease; is a Familial Hemophagocytic Lymphohistiocytoses
